Organism: Caenorhabditis elegans
Source: WormEnrichr library GO Cellular Component GeneRIF
Set type: genes linked to the term through PubMed papers that mention both

Genes (11):
- daf-12 (Nuclear hormone receptor HR3;Nuclear hormone receptor family member daf-12)
- mdt-15 (Mediator of RNA polymerase II transcription subunit 15)
- hsp-90 (Heat shock protein 90)
- skn-1 (BZIP domain-containing protein;Protein skinhead-1)
- ddb-1 (DNA damage-binding protein 1)
- sir-2.1 (NAD-dependent protein deacetylase sir-2.1)
- sys-1 (Beta-catenin homolog sys-1)
- rpn-10 (26S proteasome non-ATPase regulatory subunit 4)
- C18H2.2 (pseudo)
- cul-4 (Cullin-4)
- wdr-23 (DDB1- and CUL4-associated factor 11 homolog)

Gene list: nuclear proteasome complex (GO:0031595)
